# DC 11 Paul Et Al. 2015

Organism: Homo sapiens
Source: Enrichr library MAGNET 2023
Set type: genes differentially expressed in disease samples or models against controls
Resource: https://magnet-winterlab.herokuapp.com/

Genes (271):
ACOX3, ACTB, ACTR2, ACTR3, AFMID, AIF1, ALCAM, ALOX5AP, ANAPC2, ANKRD44, ANLN, ANXA2, ANXA6, AP1S2, AP1S3, APBA1, ARHGAP17, ARHGAP31, ARHGDIA, ARHGEF6, ARID3B, ARPC2, ASAH1, ATOX1, ATRIP,
AURKB, B4GALT5, BATF3, BAX, BCL3, BLTP3B, BTG1, C1QC, CALM1, CAMK1D, CAMKK1, CAPZB, CBFA2T3, CBFB, CBX8, CCDC88A, CCND1, CD300A, CD300LG, CD52, CD68, CD74, CDC42SE1, CFL1, CFP,
CKB, CLEC10A, CLIC1, CLTC, CORO1A, CORO7, CRIP1, CSDE1, CST3, CTNNA1, CTSC, CTSS, CYP27A1, CYTIP, DBNL, DCTN5, DDIT4, DENND1B, DIS3, DNHD1, DPP4, DPY19L1, DPYSL2, ECE1, EFTUD2,
EIF3K, EIF4E3, EPS15, FCGRT, FGD2, FILIP1L, FOS, GATAD2B, GATM, GDPD3, GIGYF2, GIT2, GM2A, GNG10, GNG2, GPR183, GRAMD2B, GRN, GSN, HCK, HFE, HPS3, ID2, IFFO2, IFNAR2,
IFNGR2, IL6R, IL6ST, INPP5D, IQGAP1, IRF5, IRF8, IRF9, ITGB7, ITPRIPL2, KIF15, KIF23, KLF4, L1CAM, LAPTM5, LBH, LCP1, LGALS3, LIMD1, LITAF, LMO1, LRRC58, LRRK2, LSP1, LY86,
LYST, MAP3K14, MAP4K4, ME2, MPEG1, MRPL42, MSN, MTHFD2, MTMR14, MYADM, MYO1F, MYO1G, MYO5B, NAAA, NAGA, NAPSA, NDUFB8, NDUFV2, NEK6, NET1, NFATC2, NFKB1, NFKBIA, NPC2, NUP210,
OLFM1, PAK1, PCBP2, PFKP, PIK3CD, PIK3R6, PIP4K2A, PITPNA, PKIB, PLBD1, PLEKHA1, PLEKHO1, PLOD1, PLXDC1, PMEPA1, PPFIA4, PPM1M, PRDM5, PRKAG2, PRKCD, PRR5, PSAP, PSMB1, PSMB6, PSMB8,
PSME2, PSTPIP1, PTCH1, PTGER2, PTMS, PTPN1, PTPN6, PYCARD, RAB32, RAB35, RACGAP1, RAD23B, RASSF4, REL, RGS2, RHOG, RNASEH1, RNF144B, RNF150, ROGDI, RTN4RL1, S100A4, S100A6, SAMHD1, SCPEP1,
SDC3, SDF2L1, SDHB, SEC11C, SELPLG, SERPINF1, SF3A2, SGK1, SH2D3C, SH3TC1, SIGMAR1, SIK1, SLC25A4, SLC31A2, SLC35H1, SLC44A2, SLC46A3, SNTB2, SNX1, SNX10, SOAT1, SP100, SPATA6, SPC24, SPOP,
SRGAP3, SRSF1, SSB, ST8SIA4, STRBP, SYNE2, SYNJ2, TAGLN2, TALDO1, TAP1, TEP1, TGFBI, TIFAB, TMCC2, TMEM109, TMEM131, TMEM184B, TMEM50B, TMPO, TMSB10, TNFRSF13B, TNNI2, TNS3, TOP2A, TPD52,
TPM3, TPM4, TRPV2, TSPO, TUBB, TUBB2A, TWF2, UBASH3B, UBB, UCP2, UGDH, UNC119, UNC119B, UNC93B1, VILL, VIM, WDFY4, WDR1, WIPF1, YWHAE, ZEB1
